calmodulin-activated 3',5'-cyclic-GMP phosphodiesterase activity
Sus scrofa, Gene Ontology annotations

Catalysis of the reactions: nucleoside 3',5'-cyclic GMP + H2O = GMP + H+; this activity is activated by binding to calcium-bound calmodulin.

Identifier: GO:0048101
Synonyms: calcium- and calmodulin-regulated cGMP-specific phosphodiesterase activity; calcium- and calmodulin-regulated cyclic-GMP phosphodiesterase activity; calcium/calmodulin-regulated cGMP-specific phosphodiesterase activity
Parent terms: is a 3',5'-cyclic-GMP phosphodiesterase activity
Aspect: molecular function
Evidence codes: IEA electronic annotation

Genes annotated directly (1):
- PDE1A (phosphodiesterase 1A): enables, IEA
